Transcription factor: CEBPA (CCAAT enhancer binding protein alpha)
Species: Homo sapiens
Database: ChEA3 tissue library, lymphatic
Content: genes co-expressed with the factor in samples of this tissue

Co-expressed genes (300):
IGFBP1, AGXT, ITIH3, CFHR2, GPX3, RGN, GJB1, GOLT1A, GLS2, C3P1, APOA2, ORM2, FXYD2, TLE6, SLC13A3, MAT1A, MASP2, RIPPLY1, APOC2, STARD10, ASS1, HPR, TMEM176A, NAT8, RP11-350E12.4,
PCBD1, ORM1, NR1H4, CYP21A2, SLC2A9, FBP1, UGT3A1, KRTAP5-6, PLPPR1, GPT, ERICH5, PRAP1, CFHR4, OGDHL, DUSP9, TESC, PLIN5, CYP4F3, CPN2, C8B, GOT1, EFNA1, ASPG, BAAT, CD14,
SLC43A1, FAM20A, ONECUT1, QDPR, PRAMEF33, HJV, SERPINF2, CHI3L1, C8G, A1BG, C4BPB, CYP4F2, APOA5, F12, EFNA2, PRAMEF10, CTH, AMBP, HDHD3, SLC15A5, ATP2B2, APOC3, MOS, CPN1, FN3K,
VWA1, LCN12, CAMK2N2, CFAP90, MBL2, CTB-50L17.14, MTARC2, SLC27A2, CREB3L3, PGLYRP2, LRG1, TTPA, ACNATP, PCK1, DHODH, DUSP23, SLC38A3, RHOD, SDSL, APOC1, PLA2G2A, SDC1, AC007325.2, C4B_2, RIDA,
SLC22A17, HGD, ARHGEF10L, TCEA3, ITIH4, SLC17A2, PCSK9, PXMP2, CLRN3, CFB, SAA2, MST1, SAA1, WDR13, SLC67A1-AS, REEP6, TRMT112P4, ALDOB, HPX, UNC93A, AVPI1, ABCG5, SERPINA6, PCSK1, C8A,
SLC27A5, ITIH1, SLC13A2, OR10J6P, PRODH, C4BPA, SLC23A1, C9, HAL, CYP19A1, AMDHD1, AC005077.14, ALDH8A1, SERPINA10, RP11-166N6.1, LDHD, ITLN2, APOC4, UGT2B4, F9, ACMSD, FGF21, TRIM55, APOC4-APOC2, CES1,
SLC33A2, ZNF511-PRAP1, BANF2, RP11-255M6.1, CYP2E1, GDA, PC, CKMT1B, TYMP, CYP27A1, TTYH2, SLC2A10, MFSD2A, EPS8L2, RP11-248B24.5, APCS, UROC1, PALM3, ADH4, WI2-2373I1.1, RP5-966M1.6, SLC2A2, RP1-81D8.4, C2, RP11-740C1.2,
CYP11A1, SDS, DPYS, APOB, ALDH1L1, NRTN, RBP5, ASL, PLA2G12B, ABCC6P1, SEPHS2, MRPL42P4, BCL2L10, BX842568.1, MPST, SLC13A5, HAO1, CHRD, SALL1, TAT, SLC1A2, PAH, GREM2, GC, TCEA2,
CHST13, ARG1, CIMIP2C, LBP, TRIM50, MST1L, HSPB6, CYP4F11, CYP2B6, CNTFR, RPSAP70, PPARGC1A, ALDH4A1, NECAB2, ADH6, C5, ECHS1, SLC28A1, GLYCTK, INSIG1, SLC22A31, ACY1, RXRA, HKDC1, KLHDC7A,
CFHR3, COL5A3, TRIM31, TMEM82, FGFR4, VN1R48P, SLC16A14, BHMT2, C4A, FNDC4, F7, MUC13, SGK2, CH507-42P11.2, F11, SMPX, C4B, FGGY, RTKN, CRYAA, VTN, SLCO1B1, CYP8B1, PGBD5, CAMSAP3,
HRG, ANGPTL8, HOGA1, PRDX4, GSTA7P, SLC25A15, PRODH2, CPB2, ABCC6, RP4-608O15.3, TMEM163, FAM167B, CBLN1, ANXA9, ALAD, FAHD2A, ABAT, ANGPTL3, RP11-299H22.4, TMEM278, RP11-405A12.1, CDO1, AGPAT2, MVK, FA2H,
SLC6A12, AC007326.9, RAB5IF, ARHGEF16, NOX1, SLC17A4, APMAP, HS6ST1, GUCA2B, CES1P1, SHROOM1, SCARB1, RTL4, C2orf72, CH507-152C13.3, SLC22A11, C6, ECHDC2, TRIM40, CYP3A7, RP11-736N17.9, RP11-397G17.1, MST1P2, FOXA2, F2
